Organism: Xenopus laevis
Source: Gene Ontology annotations
Aspect: molecular function
Evidence codes: IEA electronic annotation

Genes annotated directly (2):
- acod1.L: enables, IEA
- acod1lb.L: enables, IEA

GO term: aconitate decarboxylase activity
Catalysis of the reaction: cis-aconitate + H+ = CO2 + itaconate.
Identifier: GO:0047613
Parent terms: is a carboxy-lyase activity
